CHID1 (Homo sapiens): relations recorded in MSigDB transcription factor motif sets

CHID1 has its expression controlled by ELK1; ETS1; REPIN1; TCF12; TFAP4.